Organism: Homo sapiens
Source: ChEA3 tissue library, hematopoietic
Content: genes co-expressed with the factor in samples of this tissue

Co-expressed genes (300):
RP11-443C10.3, CDY11P, RP13-225O21.5, RP5-884M20.4, OR2H1, RP11-54J7.2, AP000859.4, NDUFS5P6, RP13-157F18.2, HMGN2P4, LL22NC03-24A12.8, SPACA1, OR2P1P, OR7E85P, TCP11X2, MTCO2P15, BRS3, RP11-42L13.3, RP11-799D4.1, CTD-2503O16.3, CTC-518B2.8, TPST2P1, ABHD17AP9, VTA1P1, FOXE3,
OR10J4, GAGE12E, KRTAP10-3, RP11-432I13.6, AC087163.2, CUBNP2, NRP1, CTD-2503O16.1, MAGEA5P, AC087499.7, RP11-1003J3.1, XIRP2, ZNF589, COX6B1P7, MTCO2P9, RP11-807H22.6, FOXL2NB, RP11-357J22.1, FGF1, RP11-168J5.2, ADGRD2, RP11-624J6.2, TRIML1, ARHGEF10, RPL3L,
AC104651.2, ADGRG7, RHBDD3, CYCSP39, C22orf31, OR4A16, LRRC1, TUBB8P7, OR10J1, ERVFRD-1, MTND6P20, FRAS1, VN2R10P, PRKAG1, AC010980.2, KRT8P24, HSPD1P6, CTC-479C5.6, ASB15, RP11-817O13.1, PLG, MTND4P19, DCDC2C, TMPOP1, RP4-717M23.2,
RP11-226P1.1, COL15A1, CTC-457E21.5, RIOK3P1, MTCL2, NIFKP7, OR4A13P, OR7E19P, SEL1L2, NPM1P42, MSGN1, SLC11A1, ABHD1, RPSAP38, SH2D7, RP5-981L23.2, TPTE2P3, SDS, TRAV10, SLC34A2, ELOCP24, HSP90AB7P, ASPSCR1, FOXP1, ZP3RP,
RP4-742C19.12, RP3-403A15.5, RPL29P32, RWDD2A, KB-1517D11.2, RFESDP1, AC018892.8, AC009237.4, RP11-64C12.7, KRT76, IFNA4, DRD3, PCSK5, SYT14, DTWD1, NRP2, SAMD4A, KRTAP13-2, SLC5A4, LINC02914, TMCC3, RP11-574M7.2, CDH15, PDE6C, CENPUP1,
CNDP1, RP11-533K9.3, NSUN5P1, CPA1, AK7, PLRG1, CREB3L1, OR2S2, LRRC69, CCDC169, SCGB2A2, CHMP1B2P, RP11-325O24.2, RP1-27O5.3, SHCBP1L, FANCA, TMEM40, CLCN5, OR6C5P, GAPDHP48, GJC1, COX6B2, RP11-397K18.1, PANX3, ACTG1P9,
EYA4, MYOZ3, THAP12P2, USP9YP10, RP11-252A24.2, SNTN, STARD10, CCDC158, UNC93A, KDM2B, ARFGEF2, TTC22, RP11-153I24.5, RDH16, SPIRE1, SLC17A4, CLCN4, TPTE2P2, RP11-542E6.3, SPMIP8, ZNHIT1, NT5C3B, HMGB3P8, UBTFL5, LSM3P2,
SPMIP9, RP11-340E6.1, RP11-420H19.1, TPRKBP1, RP11-681L4.2, BTF3L4P3, AC103564.6, RP11-973N13.2, VPS37B, GALC, PDLIM5, GPX5, PLCXD1, SETP12, OR8I2, OR7A5, LA16C-431H6.6, KRT8P29, FMO8P, CDC20B, LBX1, ST13P16, UVRAG, RP11-40B20.1, POFUT3,
CIROZ, MRPS5, IARS2P1, REM1, ANKRD33, ZNF541, SSTR4, RP13-565O16.2, RP11-551L14.4, NLGN4X, KB-1980E6.2, PCTP, PRLHR, MSH2, MTCO1P25, SEC14L3, GALM, UMOD, EVPL, RP4-701O16.5, OR1B1, GPR37L1, CYP3A5, FAM114A1, RP3-509I19.6,
AC156455.2, R3HDM2P1, MRGPRX2, OR4C1P, RBFA, ZNF273, HTR3D, CHGB, CCNDBP1, OR7E15P, KLHL23, RP11-325O24.5, SMIM12, CCDC120, HYAL4, ABO, SLC60A2, CSPG4P12, PKD1, FAM228B, ST13P13, RP11-857B24.2, FER, IFNA13, SLC35G3,
IMPG2, ERVV-1, WRNIP1, CECR7, SLC27A5, ECT2L, FAM166AP7, FGF5, ERBB2, WIPI1, MAP3K15, HMGN2P38, ALG11, XAGE5, RP11-25D10.2, MTND4P34, RBM22P1, GFOD2, MTCYBP15, ELAVL2, NCR3LG1, FAM47DP, ARHGAP28, CAPS2, ZFR2,
SIX3, WFDC1, QRSL1, FBXO48, EVI5, KIF18A, P3H1, FAM197Y7, FRA10AC1, PLOD3, SLC14A2, AC005281.1, DMRTC2, RP1, PHKG1P2, MS4A10, ZCCHC9, CCDC90B, GPR85, BRIX1P1, NIT1, ZNF396, ZNF285, RPL36P19, MIGA1

Transcription factor: ZNF407 (zinc finger protein 407)
